receptor guanylyl cyclase signaling pathway
Bos taurus, Gene Ontology annotations

The series of molecular signals initiated by an extracellular ligand binding to a receptor on the surface of the target cell where the receptor possesses guanylyl cyclase activity, and converts GTP to cGMP upon activation, and ending with the regulation of a downstream cellular process, e.g. transcription.

Identifier: GO:0007168
Synonyms: receptor guanylate cyclase signaling pathway; receptor guanylyl cyclase signalling pathway
Parent terms: is a enzyme-linked receptor protein signaling pathway
Aspect: biological process
Evidence codes: IBA biological aspect of ancestor; IEA electronic annotation; ISS sequence or structural similarity

Genes annotated directly (9):
- A0AAF6ZA83: involved in, IEA
- GKAP1 (G kinase anchoring protein 1): involved in, IEA
- GUCY2D (guanylate cyclase 2D, retinal): involved in, IBA
- GUCY2F (guanylate cyclase 2F, retinal): involved in, IBA
- NPPA (natriuretic peptide A): involved in, ISS; IBA; IEA
- NPPB (natriuretic peptide B): involved in, ISS; IBA; IEA
- NPPC (natriuretic peptide C): involved in, ISS; IBA; IEA
- NPR1 (natriuretic peptide receptor 1): involved in, IBA; IEA
- NPR2 (natriuretic peptide receptor 2): involved in, ISS; IBA
